GO term: serine-type exopeptidase activity
Species: Arabidopsis thaliana
Database: Gene Ontology annotations
Description: Catalysis of the hydrolysis of a peptide bond not more than three residues from the N- or C-terminus of a polypeptide chain by a catalytic mechanism that involves a catalytic triad consisting of a serine nucleophile that is activated by a proton relay involving an acidic residue (e.g. aspartate or glutamate) and a basic residue (usually histidine).
Identifier: GO:0070008
Parent terms: is a serine-type peptidase activity; is a exopeptidase activity
Child terms with annotated genes: serine-type carboxypeptidase activity (54); tripeptidyl-peptidase activity (2); serine-type aminopeptidase activity (1)
Aspect: molecular function
Evidence codes: IEA electronic annotation

Genes annotated directly: enables, IEA (7):
AT2G24280, AT3G28680, AT4G36190, AT4G36195, AT5G22860, AT5G65760, EDA2

Further genes annotated to more specific terms (57):
- scpl44 (serine carboxypeptidase-like 44)
- SCPL51 (serine carboxypeptidase-like 51)
- SCPL13 (serine carboxypeptidase-like 13)
- scpl29 (serine carboxypeptidase-like 29)
- scpl26 (serine carboxypeptidase-like 26)
- scpl31 (serine carboxypeptidase-like 31)
- scpl17 (serine carboxypeptidase-like 17)
- BRS1 (alpha/beta-Hydrolases superfamily protein)
- scpl4 (serine carboxypeptidase-like 4)
- scpl20 (serine carboxypeptidase-like 20)
- scpl37 (serine carboxypeptidase-like 37)
- scpl22 (serine carboxypeptidase-like 22)
- scpl33 (serine carboxypeptidase-like 33)
- scpl21 (serine carboxypeptidase-like 21)
- scpl38 (serine carboxypeptidase-like 38)
- SCPL34 (serine carboxypeptidase-like 34)
- AT5G22960 (alpha/beta-Hydrolases superfamily protein)
- SCPL12 (serine carboxypeptidase-like 12)
- scpl41 (serine carboxypeptidase-like 41)
- scpl10 (serine carboxypeptidase-like 10)
- SCPL19 (serine carboxypeptidase-like 19)
- scpl42 (serine carboxypeptidase-like 42)
- SCPL7 (serine carboxypeptidase-like 7)
- SCPL32 (serine carboxypeptidase-like 32)
- scpl1 (serine carboxypeptidase-like 1)
- scpl16 (serine carboxypeptidase-like 16)
- scpl23 (serine carboxypeptidase-like 23)
- scpl35 (serine carboxypeptidase-like 35)
- SCPL15 (serine carboxypeptidase-like 15)
- scpl5 (serine carboxypeptidase-like 5)
- SNG1 (sinapoylglucose 1)
- scpl39 (serine carboxypeptidase-like 39)
- scpl36 (serine carboxypeptidase-like 36)
- scpl3 (serine carboxypeptidase-like 3)
- scpl47 (serine carboxypeptidase-like 47)
- scpl2 (serine carboxypeptidase-like 2)
- SCPL9 (serine carboxypeptidase-like 9)
- scpl46 (serine carboxypeptidase-like 46)
- scpl28 (serine carboxypeptidase-like 28)
- scpl48 (serine carboxypeptidase-like 48)
- scpl25 (serine carboxypeptidase-like 25)
- scpl6 (serine carboxypeptidase-like 6)
- SCPL27 (serine carboxypeptidase-like 27)
- SCPL43 (serine carboxypeptidase-like 43)
- scpl18 (serine carboxypeptidase-like 18)
- scpl50 (serine carboxypeptidase-like 50)
- AT2G22960 (alpha/beta-Hydrolases superfamily protein)
- AARE (acylaminoacyl-peptidase-like protein)
- SCPL49 (SERINE CARBOXYPEPTIDASE-LIKE 49)
- scpl30 (serine carboxypeptidase-like 30)
- ATSBT5.2 (Subtilisin-like serine endopeptidase family protein)
- SCPL45 (serine carboxypeptidase-like 45)
- scpl40 (serine carboxypeptidase-like 40)
- SCPL11 (serine carboxypeptidase-like 11)
- TPP2 (tripeptidyl peptidase ii)
- AT3G56540 (alpha/beta-Hydrolases superfamily protein)
- scpl14 (serine carboxypeptidase-like 14)
